# DL-AP3

Organism: Homo sapiens
Source: Probes & Drugs

Targets (6):
- FFP: biochemical pActivity 4.45
- BLM (BLM RecQ like helicase): biochemical pActivity 6.25
- PMP22 (peripheral myelin protein 22): biochemical pActivity 4.07
- LMNA (lamin A/C): biochemical pActivity 8.2
- APEX1 (apurinic/apyrimidinic endodeoxyribonuclease 1): biochemical pActivity 4.8
- GRM2 (glutamate metabotropic receptor 2): biochemical pActivity 6.58
